microRNA set: Phip
Species: Mus musculus
Database: miEAA, NPInter mature

microRNAs (26):
mmu-miR-135b-5p, mmu-miR-33-3p, mmu-miR-186-3p, mmu-miR-875-3p, mmu-miR-376c-3p, mmu-miR-134-5p, mmu-miR-684, mmu-miR-190b-5p, mmu-miR-466l-3p, mmu-miR-135a-5p, mmu-miR-493-3p, mmu-miR-96-5p, mmu-miR-26b-3p, mmu-miR-181b-5p, mmu-miR-181d-5p, mmu-miR-376b-3p, mmu-miR-7a-1-3p, mmu-miR-802-5p, mmu-miR-181a-5p, mmu-miR-190a-5p, mmu-miR-499-5p, mmu-miR-290a-3p, mmu-miR-181c-5p, mmu-miR-676-3p, mmu-miR-130b-3p,
mmu-miR-188-3p
